Compounds and their targets, Probes & Drugs
Organism: Homo sapiens

PD216373: SMARCA2 (cellular pActivity 7.82)
PD215502: SMARCA2 (cellular pActivity 7.92)
PD215512: SMARCA2 (cellular pActivity 8.22); SMARCA4 (cellular pActivity 7.33)
PD173272: SMARCA2 (cellular pActivity 8.4)
PD173275: SMARCA2 (cellular pActivity 8.52)
PD173276: SMARCA2 (cellular pActivity 8.52)
PD173277: SMARCA2 (cellular pActivity 8.52)
PD173273: SMARCA2 (cellular pActivity 8.7)
PD173274: SMARCA2 (cellular pActivity 8.7)
PD215510: SMARCA2 (cellular pActivity 8.7); SMARCA4 (cellular pActivity 8.1)
PD216380: SMARCA2 (cellular pActivity 8.85); SMARCA4 (cellular pActivity 7.87)
PD216589: SMARCA2 (cellular pActivity 9.12); SMARCA4 (cellular pActivity 8.23)
A947: SMARCA4 (binding agent; biochemical pActivity 7.19); SMARCA2 (binding agent; biochemical pActivity 7.03)
SMD-3040: SMARCA4 (binding agent; biochemical pActivity 7.89); SMARCA2 (binding agent; biochemical pActivity 8.0; cellular pActivity 7.58)
SMARCA2/4-IN-2: SMARCA4 (biochemical pActivity 6.47)
PD216284: SMARCA4 (biochemical pActivity 7.19; cellular pActivity 8.08); VHL (biochemical pActivity 6.46); SMARCA2 (biochemical pActivity 7.03; cellular pActivity 8.72)
PD127913: SMARCA4 (biochemical pActivity 8.22; cellular pActivity 8.22); SMARCA2 (biochemical pActivity 7.89; cellular pActivity 8.3)
FHT-1015: SMARCA4 (biochemical pActivity 8.4; cellular pActivity 6.63); SMARCA2 (biochemical pActivity 8.4; cellular pActivity 7.52)
PD216375: SMARCA4 (cellular pActivity 5.75); SMARCA2 (cellular pActivity 8.11)
PD216587: SMARCA4 (cellular pActivity 6.15); SMARCA2 (cellular pActivity 7.49)
PD215542: SMARCA4 (cellular pActivity 6.5); SMARCA2 (cellular pActivity 7.47)
PD215536: SMARCA4 (cellular pActivity 6.61); SMARCA2 (cellular pActivity 8.22)
PD215538: SMARCA4 (cellular pActivity 6.66); SMARCA2 (cellular pActivity 8.3)
PD215516: SMARCA4 (cellular pActivity 6.67); SMARCA2 (cellular pActivity 7.74)
PD215504: SMARCA4 (cellular pActivity 6.67); SMARCA2 (cellular pActivity 7.8)
PD216378: SMARCA4 (cellular pActivity 6.92); SMARCA2 (cellular pActivity 8.37)
PD215526: SMARCA4 (cellular pActivity 7.05); SMARCA2 (cellular pActivity 7.34)
PD215520: SMARCA4 (cellular pActivity 7.18); SMARCA2 (cellular pActivity 7.17)
PD215508: SMARCA4 (cellular pActivity 7.51); SMARCA2 (cellular pActivity 8.52)
PD155460: SMARCA4 (cellular pActivity 7.58); VHL (cellular pActivity 7.58); SMARCA2 (cellular pActivity 7.39)
PD215506: SMARCA4 (cellular pActivity 7.64); SMARCA2 (cellular pActivity 8.52)
PD155458: SMARCA4 (cellular pActivity 7.8); SMARCA2 (cellular pActivity 7.58); VHL (cellular pActivity 7.58)
PD215514: SMARCA4 (cellular pActivity 7.89); SMARCA2 (cellular pActivity 8.52)
PD216591: SMARCA4 (cellular pActivity 8.02); SMARCA2 (cellular pActivity 9.41)
PD216371: SMARCA4 (cellular pActivity 8.26); SMARCA2 (cellular pActivity 8.85)
PD216611: SMARCA4 (cellular pActivity 8.29); SMARCA2 (cellular pActivity 9.57)
PD216601: SMARCA4 (cellular pActivity 8.49); SMARCA2 (cellular pActivity 10.05)
PD216597: SMARCA4 (cellular pActivity 8.57); SMARCA2 (cellular pActivity 9.96)
PD216605: SMARCA4 (cellular pActivity 8.74); SMARCA2 (cellular pActivity 9.85)
PD216593: SMARCA4 (cellular pActivity 8.82); SMARCA2 (cellular pActivity 10.15)
